# defense response to bacterium (GO:0042742)

Organism: Caenorhabditis elegans
Source: WormEnrichr library GO Biological Process GeneRIF
Set type: genes linked to the term through PubMed papers that mention both

Genes (22):
mdt-15, hsf-1, wwp-1, octr-1, daf-16, rack-1, npr-1, hlh-30, bli-3, fshr-1, ins-1, skn-1, egl-5, ced-1, hif-1, zip-2, ndx-1, daf-2, egl-9, bcf-1, bar-1, elt-2
